# RNA endonuclease activity producing 5'-phosphomonoesters, hydrolytic mechanism

Organism: Rattus norvegicus
Source: Gene Ontology annotations
Aspect: molecular function
Evidence codes: IBA biological aspect of ancestor; IEA electronic annotation; ISO sequence orthology

Catalysis of the hydrolysis of ester linkages within ribonucleic acids by creating internal breaks to yield 5'-phosphomonoesters.

Genes annotated directly (5):
- Elac1 (elaC ribonuclease Z 1): enables, IEA
- Ago2 (argonaute RISC catalytic component 2): enables, IEA
- Endov (endonuclease V): enables, IBA; IEA; ISO
- Pld6 (phospholipase D family, member 6): enables, IBA
- Dicer1 (dicer 1 ribonuclease III): enables, IEA

Further genes annotated to more specific terms (25):
Nynrin, Rpp14, Rpp25, RNaseP_nuc, Nudt12, Nudt16l2, Rpp38, Nudt16, Prorp, Elac2, Rnaseh2a, Pop4, Pop5, Mrpl44, Rpp21, Fen1, Pop7, Drosha, Dbr1, Ago3, Pop1, Rnaseh1, Rpp40, Rpp30, Rpph1

Identifier: GO:0016891
Synonyms: endoribonuclease activity, producing 5'-phosphomonoesters
Parent terms: is a RNA endonuclease activity; is a hydrolase activity, acting on ester bonds
Child terms with annotated genes: RNA-DNA hybrid ribonuclease activity (4); ribonuclease III activity (3); ribonuclease P activity (13); RNA lariat debranching enzyme activity (1); 3'-tRNA processing endoribonuclease activity (2); endoribonuclease activity, cleaving siRNA-paired mRNA (1); endoribonuclease activity, cleaving miRNA-paired mRNA (2); phosphodiesterase decapping endonuclease activity (3)
